# establishment of chromatin silencing (GO:0006343)

Organism: Drosophila melanogaster
Source: FlyEnrichr library GO Biological Process GeneRIF Predicted zscore
Set type: genes predicted for the term from their co-expression with genes already linked to it

Genes (25):
Akap200, Brf, BubR1, Cap-D2, Chro, Cul4, DCP2, emb, Ge-1, Ino80, jumu, Klp61F, Lam, Map205, Mi-2, Nup98-96, pds5, pzg, rod, Rok, SMC1, Spc105R, Src42A, Sym, Vang
